Compound: Cetrimonium bromide
Species: Homo sapiens
Database: DSigDB
Evidence: ChEMBL activity

Targets (2):
- KMT2A (lysine methyltransferase 2A): Potency 28183.8 nM
- MEN1 (menin 1): Potency 28183.8 nM
